mmu-miR-2137
Mus musculus, Enrichr library TargetScan microRNA 2017

Set type: predicted targets of a microRNA
Resource: http://www.targetscan.org/

Genes (130):
Abcg1, Acsl1, Actr2, Adat2, Adgrb2, Agap3, Amigo1, Ank3, Arl3, Arl9, Atoh8, Atp2b2, Baiap2l2, Barhl1, Bbc3, Brsk1, Btbd19, C22ORF46, C8ORF82, Camk2b, Camsap1, Capn11, Casz1, Cbln1, Cd274,
Cd28, Celsr2, Cfap44, Chst3, Dazap1, Dcp1a, Cit, Dlgap4, Dlx2, Dmrt1, Dnmt3a, Dpy19l3, Dst, Efna2, Elac1, Emsy, Esrra, Fam13a, Fosb, Frs3, Fryl, Gja4, Gosr1, Gprin1, Gramd1a,
Hand1, Hcfc2, Hcn2, Hipk2, Hmx2, Hoxb8, Hoxc8, Hoxd3, Ier5l, Il21, Ints3, Irs2, Itga3, Kcna1, Kcnk12, KIAA0040, Klrg1, KRTAP4-4, Lmnb2, Lrfn1, Ltbp2, Lysmd2, Map1b, Mcm10, Mdfic,
Mfrp, Mgat4b, Mrtfb, Mt3, Mtcl1, Neurod2, Nkd1, Nptx1, Osr1, Otud3, Pacsin1, Pax2, Pcbp4, Pcyt1b, Pdcd11, Pitx1, Pmaip1, Pou3f1, Ppp1r12a, Prrg2, Prrx1, Psd, Psrc1, Rab4a, Rap2b,
Rapgef2, Rassf2, Rassf8, Rbfox3, Rcan1, Rd3, Rims2, Rnf187, Rnf40, Rpl22, Rybp, Cabp1, Sdk1, Sgcz, Slc12a5, Slc8a3, Smad3, Sost, Sox11, Sox12, Spi1, Sypl2, Tenm4, Terf2ip, Tgfbr3,
Tmem185a, Trio, Tsga13, Zbtb44, Zdhhc17
